GGUUGUC
Homo sapiens, miEAA, miRBase Seed family mature

microRNAs (3):
hsa-miR-323b-5p, hsa-miR-410-5p, hsa-miR-494-5p
